parasympathetic nervous system development (GO:0048486)
Mus musculus, miEAA, GO Annotations indirect mature

microRNAs (6):
- mmu-miR-124-3p
- mmu-miR-743a-3p
- mmu-miR-362-3p
- mmu-miR-598-3p
- mmu-miR-329-3p
- mmu-miR-743b-3p
